Organism: Homo sapiens
Source: miEAA, NPInter precursor

microRNAs (4):
hsa-mir-150, hsa-mir-30c-1, hsa-mir-411, hsa-mir-24-1

microRNA set: RPS27L
